Organism: Mus musculus
Source: TFLink, small-scale evidence

Targets (1):
- Mmp14 (matrix metallopeptidase 14 (membrane-inserted)): inferred by curator [TRRUST]; PMID 29087512, 23812425

Transcription factor: Klf8 (Kruppel-like transcription factor 8)
